# PMC6204373 F1

Organism: Homo sapiens
Source: Enrichr library PFOCR Pathways 2023
Set type: genes read from a pathway figure of a published paper
Resource: https://pfocr.wikipathways.org/

Genes (15):
- TRAF6 (TNF receptor associated factor 6)
- ICOS (inducible T cell costimulator)
- IL6R (interleukin 6 receptor)
- TRAF2 (TNF receptor associated factor 2)
- BCL6 (BCL6 transcription repressor)
- IL7R (interleukin 7 receptor)
- STAT1 (signal transducer and activator of transcription 1)
- IL21R (interleukin 21 receptor)
- TRAF1 (TNF receptor associated factor 1)
- STAT3 (signal transducer and activator of transcription 3)
- TRAF5 (TNF receptor associated factor 5)
- TRAF3 (TNF receptor associated factor 3)
- CXCR5 (C-X-C motif chemokine receptor 5)
- CD28 (CD28 molecule)
- TBK1 (TANK binding kinase 1)

Study: PMC6204373
